Organism: Homo sapiens
Source: DisGeNET, all sources
Class: Disease or Syndrome

Score 0.1 to 0.3 (8):
NOG, GLI2, SHH, BRCA2, FANCC, MYCN, PALB2, BRIP1

Score below 0.1, mostly text-mined (11):
- TEF (TEF transcription factor, PAR bZIP family member)
- CEACAM5 (CEA cell adhesion molecule 5)
- CEACAM3 (CEA cell adhesion molecule 3)
- CEACAM7 (CEA cell adhesion molecule 7)
- CTSH (cathepsin H)
- FGF10 (fibroblast growth factor 10)
- PSG2 (pregnancy specific beta-1-glycoprotein 2)
- SHOX (SHOX homeobox)
- VCP (valosin containing protein)
- VEGFA (vascular endothelial growth factor A)
- MEPE (matrix extracellular phosphoglycoprotein)

Disease: Esophageal atresia with or without tracheoesophageal fistula
UMLS: C1861028
